# Progressive External Ophthalmoplegia with Mitochondrial DNA Deletions, Autosomal Recessive

Organism: Rattus norvegicus
Source: Rat Genome Database disease ontology annotations
Evidence codes: ISO sequence orthology

Genes annotated directly (2):
- Polg (DNA polymerase gamma, catalytic subunit): ISO from CTD; ISO from ClinVar PMID:12210792
- Twnk (twinkle mtDNA helicase): ISO from ClinVar PMID:12707443

Further genes annotated to more specific terms (7):
Dguok, Fbn2, Pms2, Rnaseh1, Rrm1, Tk2, Top3a

Identifier: DOID:9005815
Synonyms: Progressive External Ophthalmoplegia, Autosomal Recessive
Parent terms: is a autosomal recessive disease; is a chronic progressive external ophthalmoplegia
Child terms with annotated genes: autosomal recessive progressive external ophthalmoplegia with mitochondrial DNA deletions 6 (1); autosomal recessive progressive external ophthalmoplegia with mitochondrial DNA deletions 2 (1); autosomal recessive progressive external ophthalmoplegia with mitochondrial DNA deletions 4 (1); autosomal recessive progressive external ophthalmoplegia 1 (3); autosomal recessive progressive external ophthalmoplegia with mitochondrial DNA deletions 3 (1); autosomal recessive progressive external ophthalmoplegia with mitochondrial DNA deletions 5 (1)
